GO term: regulation of cellular respiration
Species: Drosophila melanogaster
Database: Gene Ontology annotations
Description: Any process that modulates the frequency, rate or extent of cellular respiration, the enzymatic release of energy from organic compounds.
Identifier: GO:0043457
Parent terms: is a regulation of generation of precursor metabolites and energy
Regulates: regulates cellular respiration
Child terms with annotated genes: negative regulation of cellular respiration (2); positive regulation of cellular respiration (8); regulation of aerobic respiration (12)
Aspect: biological process
Evidence codes: IMP mutant phenotype

Genes annotated directly (1):
- EcR (Ecdysone receptor): involved in, IMP PMID:25126791

Further genes annotated to more specific terms (12):
fh, osi, Sirt2, DJ-1alpha, MAPk-Ak2, pths, Tspo, Pink1, srl, IscU, Ets97D, atos
